# NONHSAG042684

Organism: Homo sapiens
Source: miEAA, NPInter mature

microRNAs (10):
- hsa-miR-25-3p
- hsa-miR-455-3p
- hsa-miR-219a-5p
- hsa-miR-92b-3p
- hsa-miR-92a-1-5p
- hsa-miR-367-3p
- hsa-miR-136-3p
- hsa-miR-363-5p
- hsa-miR-4782-5p
- hsa-miR-216a-3p
